GO term: DNA replication checkpoint signaling
Species: Caenorhabditis elegans
Database: Gene Ontology annotations
Description: A signal transduction process that contributes to a DNA replication checkpoint, that prevents the initiation of nuclear division until DNA replication is complete, thereby ensuring that progeny inherit a full complement of the genome.
Identifier: GO:0000076
Synonyms: DNA replication checkpoint; signal transduction involved in DNA replication checkpoint
Parent terms: is a DNA integrity checkpoint signaling
Child terms with annotated genes: mitotic DNA replication checkpoint signaling (5)
Aspect: biological process
Evidence codes: IBA biological aspect of ancestor; IEA electronic annotation; ISS sequence or structural similarity

Genes annotated directly (4):
- cdt-1 (CDT1 Geminin-binding domain-containing protein): involved in, IBA
- hpr-9 (Cell cycle checkpoint control protein;Cell cycle checkpoint protein hpr-9): involved in, IBA
- tim-1 (Protein timeless homolog): involved in, IBA
- tipn-1 (Protein TIPIN homolog): involved in, IEA; ISS

Further genes annotated to more specific terms (5):
- sel-13 (Zinc finger protein 830)
- tres-1 (Treslin STD domain-containing protein)
- hpr-17 (uncharacterized protein)
- chk-1 (Serine/threonine-protein kinase chk-1)
- lrr-1 (PIF1/LRR1 pleckstrin homology domain-containing protein)
